# ARAF (A-Raf proto-oncogene, serine/threonine kinase)

Organism: Homo sapiens
Source: KEA3, PhosphoSitePlus 2021 library
Content: substrates from PhosphoSitePlus

Substrates (3):
- MAP2K1 (mitogen-activated protein kinase kinase 1)
- NHERF2 (NHERF family PDZ scaffold protein 2)
- BAD (BCL2 associated agonist of cell death)
